# Blepharospasm

Organism: Homo sapiens
Source: Enrichr library DisGeNET
Set type: genes associated with a disease
Resource: https://www.disgenet.org

Genes (18):
TWIST1, FTL, SYNGAP1, FGFR2, KCTD17, AARS1, FGFR3, BDNF, PARK7, TBP, ADRA2B, HPCA, TOR1A, DRD5, PANK2, CP, DYT7, THAP1
